Trichorhinophalangeal syndrome type 3
Homo sapiens, Enrichr library Rare Diseases AutoRIF ARCHS4 Predictions

Set type: genes associated with a disease
Resource: https://amp.pharm.mssm.edu/geneshot/

Genes (200):
GABBR1, QKI, SPTAN1, MBNL2, PLEKHB1, PLEKHH1, SEPTIN4, CSRP1, CHN1, GRIN2A, LGI3, TCF4, GNAO1, EPN2, SLC1A3, AKT3, KCNMA1, NRCAM, GRIA2, AMER2, SLC1A2, IL6ST, KCNA2, ARNT2, CCDC149,
PREPL, MAP2, NCAM2, FAIM2, RAPGEF4, PMP2, APLP1, TMEM144, HAPLN2, BCAS1, KIAA0513, CTIF, THRA, DNAJC6, SCD5, EFHD1, CAMK2A, MACF1, DLGAP1, MAP1A, LPAR1, SLAIN1, PKP4, ELFN2, PJA2,
ZCCHC24, SNAP25, MAG, SGIP1, APBA1, CTNND2, CAMSAP2, CPNE6, EDIL3, TLN2, SCRN1, AKAP6, PHACTR3, SLCO1A2, ATP2B4, DLG2, NACC2, CADM2, LONRF2, CARNS1, S100B, SLC5A11, BMPR2, AQP4, PNMA2,
ST8SIA5, SHC3, SLC24A2, ARPP21, ADORA1, PCDHGC5, RPH3A, SPOCK1, SPAG9, DBNDD2, ANK2, ZHX3, PRNP, CORO2B, DOCK1, PLP1, ABCA8, CALM1, ZBTB18, SNAP91, SECISBP2L, CNDP1, GPR37, PEX5L, CNTNAP4,
UGT8, TPPP, NDRG2, PTPRD, TTLL7, SLC17A7, PPP2R2C, RAPGEF5, FMNL2, NTRK3, SYT1, MOG, MYO5A, SYN2, ATP9A, TMEM235, ARHGAP21, PCDHGC3, NFASC, NGEF, TTYH2, B3GAT1, DAAM2, CLIP3, GPRC5B,
IDS, FGF1, MAP4, PDE1C, ATP2B2, DNM3, DTNA, PARVA, KCNJ10, NAPB, AKAP11, CNP, NFIX, KCNC2, VPS13D, WDFY3, AK5, SASH1, TANC2, NCDN, DKK3, ATP1B2, ATP1A2, BACE1, PRR18,
TRIM2, MTURN, PCDH10, PSD3, ZNF365, TMOD2, CERCAM, MTCL2, MPRIP, PLXNA4, SPTBN1, LDLRAD4, APC, SV2B, PAQR6, ATP8A1, ERMN, GPM6B, HPCAL4, DST, RUSC2, CLASP2, FAM168A, ANKS1B, SLC44A1,
GRIN2B, LYNX1, GAS7, SERINC1, RTN4, KIF1B, SYT11, ADGRB2, SORT1, SLC6A1, CLIP2, DIRAS2, PNMA8B, HIPK2, OPALIN, MAPK8IP1, PHLDB1, ABCA2, MAP6D1, MOBP, KIF5A, KCNJ9, SYNJ2, SEPTIN8, KIAA1549L
